Gene set: PMC3102668-pone.0019774.s020.xls-LR Vs LT Ten Stages-Up-Human Gene
Species: Homo sapiens
Database: Enrichr library Rummagene signatures
Study: PMC3102668
Set type: gene sets mined from supplementary tables of open-access papers
Resource: https://rummagene.com/

Labelled up (15):
OSBPL2, TRAK1, NFX1, TRUB2, CDKN2C, EIF2B5, CELF2, PTGR1, RARRES1, POMP, TIMM22, ECI2, TSPAN7, FARSB, CDC123
